Set: HP_ABNORMAL_CIRCULATING_BETA_CTX_CONCENTRATION
Species: Homo sapiens
Database: MSigDB 2026.2.Hs, Human Phenotype Ontology
Description: Abnormal circulating beta-CTX concentration. Any deviation from the normal concentration of beta-CTX (= beta-C-terminal telopeptide, = beta-C-terminal telopeptide of type I collagen) in the blood circulation. []
Exact source: HP:0031424

Members (5):
CLDN16, SLC34A1, TMEM38B, SLC34A3, NPR2
